Disease: Paroxysmal nocturnal hemoglobinuria
Species: Homo sapiens
Database: Orphanet rare diseases and associated genes
Description: Paroxysmal nocturnal hemoglobinuria (PNH) is an acquired clonal hematopoietic stem cell disorder characterized by corpuscular hemolytic anemia, bone marrow failure and frequent thrombotic events.
Identifier: ORPHA:447
Parent terms: is a Disorder of glycosphingolipid and glycosylphosphatidylinositol anchor glycosylation; is a Rare genetic hematologic disease; is a Rare acquired hemolytic anemia; is a Rare acquired aplastic anemia

Associated genes (1):
- PIGA (phosphatidylinositol glycan anchor biosynthesis class A): disease-causing somatic mutation(s), PMID:22305531
